# ut1

Organism: Caenorhabditis elegans
Source: Alliance of Genome Resources curated wild-type expression

uterine toroidal epithelial cell.

Genes expressed here (6):
- nhx-3 (putative Na(+)/H(+) antiporter nhx-3): (Nematoda Life Stage, in situ reporter) PMID:12021279
- pes-8 (Patterned Expression Site): (Nematoda Life Stage, in situ reporter) PMID:8364222
- ser-2 (G-protein coupled receptors family 1 profile domain-containing protein;Tyramine receptor Ser-2): (Nematoda Life Stage, in situ reporter) PMID:15569254
- sca-1 (Calcium-transporting ATPase): (Nematoda Life Stage, in situ reporter) PMID:11559701
- ina-1 (Integrin alpha ina-1): (L4.4 larva Ce, in situ reporter) PMID:32550338; (L4-adult lethargus Ce, in situ reporter) PMID:32550338
- itr-1 (Inositol 1,4,5-trisphosphate receptor itr-1): (Nematoda Life Stage, in situ reporter) PMID:10499793

Identifier: WBbt:0006785
Parent terms: is a uterine toroidal epithelial cell
